nucleobase-containing small molecule interconversion
Macaca mulatta, Gene Ontology annotations

The chemical reactions and pathways by which a nucleobase, nucleoside or nucleotide small molecule is synthesized from another nucleobase, nucleoside or nucleotide small molecule.

Identifier: GO:0015949
Parent terms: is a nucleobase-containing small molecule metabolic process
Aspect: biological process
Evidence codes: IEA electronic annotation

Genes annotated directly (2):
- CMPK1 (cytidine/uridine monophosphate kinase 1): involved in, IEA
- AK1 (adenylate kinase 1): involved in, IEA
